Disease: Unilateral Hearing Loss
Species: Homo sapiens
Database: Rat Genome Database disease ontology annotations
Description: Partial or complete hearing loss in one ear.
Identifier: DOID:9001767
Synonyms: unilateral deafness
Parent terms: is a Hearing Loss
Child terms with annotated genes: Unilateral Deafness with Delayed Endolymphatic Hydrops (1); Hearing Loss, Unilateral Sensorineural (1)
Evidence codes: IAGP association of genotype and phenotype; ISO sequence orthology

Genes annotated directly (8):
- PTPRQ (protein tyrosine phosphatase receptor type Q): IAGP from ClinVar PMID:25741868
- SCN3A (sodium voltage-gated channel alpha subunit 3): IAGP from ClinVar PMID:25741868
- NEFH (neurofilament heavy chain): disease progression, ISO PMID:27457532
- PAX3 (paired box 3): IAGP from ClinVar PMID:1347148
- LRBA (LPS responsive beige-like anchor protein): IAGP from ClinVar
- HNF1A (HNF1 homeobox A): IAGP from ClinVar PMID:25741868
- GJB2 (gap junction protein beta 2): IAGP from ClinVar PMID:12172394
- ATP11A (ATPase phospholipid transporting 11A): IAGP from ClinVar PMID:25741868

Further genes annotated to more specific terms (2):
PHEX, HLA-B
